Organism: Homo sapiens
Source: Harmonizome dataset DISEASES Text-mining Gene-Disease Association Evidence Scores
Set type: disease
Association: gene-disease associations from automated text-mining of biomedical literature
Measurement: association by text-mining

Genes (14):
- ANKRD28 (ankyrin repeat domain 28)
- FNDC3B (fibronectin type III domain containing 3B)
- ARID2 (AT-rich interaction domain 2)
- ACP3 (acid phosphatase 3)
- SMAD4 (SMAD family member 4)
- ZNF135 (zinc finger protein 135)
- UPK3A (uroplakin 3A)
- ALK (ALK receptor tyrosine kinase)
- ATM (ATM serine/threonine kinase)
- APP (amyloid beta precursor protein)
- KLK3 (kallikrein related peptidase 3)
- AMACR (alpha-methylacyl-CoA racemase)
- SMUG1 (single-strand-selective monofunctional uracil-DNA glycosylase 1)
- PAX8 (paired box 8)

Gene set: urethra adenocarcinoma
An urethra cancer that derives_from epithelial cells of glandular origin. (Human Disease Ontology, DOID_4910)
